glyoxylate metabolic process
Dictyostelium discoideum, Gene Ontology annotations

The chemical reactions and pathways involving glyoxylate, the anion of glyoxylic acid, HOC-COOH.

Identifier: GO:0046487
Synonyms: glyoxylate metabolism
Parent terms: is a aldehyde metabolic process; is a monocarboxylic acid metabolic process
Child terms with annotated genes: glyoxylate cycle (5); glyoxylate catabolic process (1)
Aspect: biological process
Evidence codes: ISS sequence or structural similarity

Genes annotated directly (1):
- agxt (alanine-glyoxylate aminotransferase): acts upstream of or within, ISS

Further genes annotated to more specific terms (5):
- masB (malate synthase)
- masA (malate synthase)
- cshA (citrate synthase)
- gltA (citrate synthase)
- DDB_G0273017 (isocitrate lyase)
